GO term: stress-induced premature senescence
Species: Arabidopsis thaliana
Database: Gene Ontology annotations
Description: A cellular senescence process associated with the dismantling of a cell as a response to environmental factors such as hydrogen peroxide or X-rays.
Identifier: GO:0090400
Synonyms: SIPS
Parent terms: is a cellular senescence
Aspect: biological process
Evidence codes: IMP mutant phenotype

Genes annotated directly (1):
- NAC6 (NAC domain containing protein 6): involved in, IMP PMID:22930749
